Gene list: Classical-like Ehlers-Danlos syndrome type 2 ORPHA:536532
Species: Homo sapiens
Database: Enrichr library Orphanet Augmented 2021
Set type: genes associated with a disease
Resource: http://www.orphadata.org/

Genes (101):
ADAM33, ADAMTS10, ADAMTS2, ADGRA2, ADGRL4, AEBP1, ANGPTL2, AQP1, ARMCX2, BGN, C11orf96, C1QTNF5, CACNA1C, CD248, CDH11, CLEC14A, CLIP3, COL14A1, COL1A1, COL1A2, COL3A1, COL5A1, COL5A2, COL5A3, COL6A1,
COL6A2, COL6A3, CPXM1, CPXM2, CXCL12, CYYR1, DAAM2, DACT1, DCHS1, DCN, DDR2, DKK3, DOK5, DPT, EFEMP2, EFS, ELN, EMILIN1, ENPP2, FBLN2, FBXL7, FIBIN, FMOD, FRZB, HEPH,
HSPB6, IGFBP5, ISLR, JAM3, LDB2, LIMS2, LMOD1, LRRC32, LUM, MAGED4B, MEDAG, MFAP4, MMP2, MRGPRF, MXRA5, MXRA8, NDN, NFATC4, NPR2, NTM, NYNRIN, OLFML3, PABPC5, PAMR1, PCDH18,
PCOLCE, PDGFRA, PDGFRB, PDZRN3, PNMA8B, PODN, POSTN, PRRX1, RAMP2, RASL12, RHOJ, SERPING1, SFRP2, SGCD, SLC22A17, SPARC, SSC5D, SULF1, TAGLN, TAMALIN, TEK, THBS2, THY1, TRO, ZNF423,
ZNF521
